# microcephaly, short stature, and limb abnormalities

Organism: Homo sapiens
Source: Alliance of Genome Resources disease annotations
Evidence codes: IAGP association of genotype and phenotype

An osteochondrodysplasia that is characterized by intrauterine growth retardation, microcephaly, variable short stature, and limb abnormalities mainly affecting the upper limb and radial ray and that has material basis in homozygous or compound heterozygous mutation in the DONSON gene on chromosome 21q22. Biallelic mutation in the DONSON gene can also cause microcephaly-micromelia syndrome, a more severe disorder that usually results in intrauterine or perinatal death.

Associated genes (1):
- DONSON (DNA replication fork stabilization factor DONSON): implicated, IAGP

Identifier: DOID:0081431
Synonyms: DONSON-related microcephaly-short stature-limb abnormalities spectrum; MISSLA
Parent terms: is a autosomal recessive disease; is a osteochondrodysplasia; is a Musculoskeletal Abnormalities
